oxidoreductase activity, acting on the CH-NH group of donors, oxygen as acceptor
Arabidopsis thaliana, Gene Ontology annotations

Catalysis of an oxidation-reduction (redox) reaction in which a CH-NH group acts as a hydrogen or electron donor and reduces oxygen.

Identifier: GO:0016647
Parent terms: is a oxidoreductase activity, acting on the CH-NH group of donors
Child terms with annotated genes: sarcosine oxidase activity (1); polyamine oxidase activity (5)
Aspect: molecular function
Evidence codes: IEA electronic annotation

Genes annotated directly (1):
- AT2G24580 (FAD-dependent oxidoreductase family protein): enables, IEA

Further genes annotated to more specific terms (5):
- PAO1 (polyamine oxidase 1)
- PAO4 (polyamine oxidase 4)
- PAO2 (polyamine oxidase 2)
- PAO3 (polyamine oxidase 3)
- PAO5 (polyamine oxidase 5)
